# neuron projection maintenance

Organism: Macaca mulatta
Source: Gene Ontology annotations
Aspect: biological process
Evidence codes: IBA biological aspect of ancestor; IEA electronic annotation

The organization process that preserves a neuron projection in a stable functional or structural state. A neuron projection is a prolongation or process extending from a nerve cell, e.g. an axon or dendrite.

Genes annotated directly (1):
- KIFBP (kinesin family binding protein): involved in, IBA

Genes annotated directly: involved in, IEA (13):
- ABCD1 (ATP binding cassette subfamily D member 1)
- ABCD2 (ATP binding cassette subfamily D member 2)
- APP (amyloid beta precursor protein)
- ATP1A3 (ATPase Na+/K+ transporting subunit alpha 3)
- DCTN1 (dynactin subunit 1)
- EPHB2 (EPH receptor B2)
- INS (insulin)
- MAP1A (microtubule associated protein 1A)
- NMNAT1 (nicotinamide nucleotide adenylyltransferase 1)
- NMNAT2 (nicotinamide nucleotide adenylyltransferase 2)
- NMNAT3 (nicotinamide nucleotide adenylyltransferase 3)
- PRNP (prion protein)
- PSEN1 (presenilin 1)

Identifier: GO:1990535
Synonyms: neuron process maintenance; neuron protrusion maintenance; neuronal cell projection maintenance
Parent terms: is a neuron projection organization
